# P6.pap

Organism: Caenorhabditis elegans
Source: WormBase anatomy annotations

cell, posterior daughter of P6.pa

Genes expressed here (35):
- alx-1 (Apoptosis-linked gene 2-interacting protein X 1): WBPaper00026869
- apx-1 (Anterior pharynx in excess protein 1;Delta-like protein;EGF-like domain-containing protein): WBPaper00006450
- cdf-1 (Cation diffusion facilitator family protein 1;Zinc transporter 1): WBPaper00005255
- cki-2 (Cyclin-dependent kinase inhibitor domain-containing protein): WBPaper00034720
- cwn-2 (Protein Wnt-2): WBPaper00028436
- dab-1 (PID domain-containing protein): uncertain, WBPaper00006219
- daf-12 (Nuclear hormone receptor HR3;Nuclear hormone receptor family member daf-12): WBPaper00004181
- ddb-1 (DNA damage-binding protein 1): WBPaper00028868
- dre-1 (F-box domain-containing protein;F-box protein dre-1): WBPaper00029151
- dsl-1 (Delta-like protein dsl-1): WBPaper00006450
- ect-2 (Protein ECT2): WBPaper00026774
- egl-17 (uncharacterized protein): WBPaper00005841; WBPaper00006348
- egl-18 (Putative transcription factor egl-18): WBPaper00005609; WBPaper00006429
- egl-20 (Protein Wnt): WBPaper00028436
- eor-1 (C2H2-type domain-containing protein;Zinc finger protein): WBPaper00005344
- eor-2 (EOR-2): WBPaper00005344
- eps-8 (SAM domain-containing protein;SH3 domain-containing protein): WBPaper00027626
- gon-4 (GON-4-like protein): uncertain, WBPaper00004450
- hst-2 (Heparan sulfate 2-O-sulfotransferase hst-2): WBPaper00024916
- lag-2 (Protein lag-2): WBPaper00006450; WBPaper00038408
- let-765 (Protein strawberry notch homolog): WBPaper00036029
- lin-17 (Frizzled-4): WBPaper00002543
- lin-25 (Protein lin-25): WBPaper00003330
- lin-36 (Protein lin-36): WBPaper00003632
- mom-2 (Protein mom-2): WBPaper00028436
- pig-1 (Maternal embryonic leucine zipper kinase): uncertain, WBPaper00027680
- plx-1 (Sema domain-containing protein): WBPaper00005257; WBPaper00025240
- pry-1 (Axin-like protein pry-1): uncertain, WBPaper00005278
- sel-2 (Putative neurobeachin homolog): WBPaper00028987 | uncertain, WBPaper00005281
- sel-8 (Protein lag-3): uncertain, WBPaper00004207
- smp-1 (Sema domain-containing protein;Semaphorin-1A): WBPaper00025240
- sur-2 (Mediator of RNA polymerase II transcription subunit 23): WBPaper00002286
- syg-2 (Nephrin;Synaptogenesis protein syg-2): WBPaper00006489
- vang-1 (Vang-like protein): WBPaper00032129
- ZK795.3 (Brix domain-containing protein ZK795.3): WBPaper00025169

Identifier: WBbt:0006990
Parent terms: is a post-embryonic cell
